# PD139597

Organism: Homo sapiens
Source: Probes & Drugs

Targets (4):
- TGM3 (transglutaminase 3): covalent
- TGM2 (transglutaminase 2): biochemical pActivity 7.82
- F13A1 (coagulation factor XIII A chain): covalent; biochemical pActivity 5.66
- TGM1 (transglutaminase 1): biochemical pActivity 5.25
